Set: PMC2573957__F1
Species: Homo sapiens
Database: Harmonizome dataset PFOCR Pathway Figure Associations 2023
Description: Association of Interacting Genes in the Toll-Like Receptor Signaling Pathway and the Antibody Response to Pertussis Vaccination (Pathway Figure Optical Character Recognition, )
Study: PMC2573957
Link: https://pfocr.wikipathways.org/figures/PMC2573957__F1.html
Set type: pathway

Genes (13):
- CD14 (CD14 molecule)
- IRAK2 (interleukin 1 receptor associated kinase 2)
- IRAK3 (interleukin 1 receptor associated kinase 3)
- IRAK4 (interleukin 1 receptor associated kinase 4)
- IRF3 (interferon regulatory factor 3)
- LBP (lipopolysaccharide binding protein)
- MYD88 (MYD88 innate immune signal transduction adaptor)
- TIRAP (TIR domain containing adaptor protein)
- TLR4 (toll like receptor 4)
- TNFRSF4 (TNF receptor superfamily member 4)
- TNFSF4 (TNF superfamily member 4)
- TOLLIP (toll interacting protein)
- TRAF6 (TNF receptor associated factor 6)
